cerebellum morphogenesis
Danio rerio, FishEnrichr library Phenotype GeneRIF Predicted zscore

Set type: genes predicted for the term from their co-expression with genes already linked to it

Genes (111):
actl6a, akap12b, alcamb, apela, arf5, asb11, atp2b1a, aurka, bmp2b, bmp7a, bms1, brd2a, ccnd1, cdc25b, cdc6, cdk2, cdkn1bb, cdkn1ca, cdt1, cdx4, chd7, cnot8, ctcf, cxcr4a, cyp26a1,
ddx27, ddx39ab, dhx16, dkc1, dld, dtl, dvl2, elavl1a, elovl7b, esco2, etv4, etv5b, eve1, ezh2, fbl, foxi1, fzd7b, gar1, gbx1, gdf3, gpc4, gspt1l, hcfc1a, hdac1, her1,
her5, her7, hes6, id1, irx7, kri1, leo1, lfng, mapk14a, med27, mych, ncaph, nipblb, nop10, nucleolin, nusap1, olig4, pbx4, pcdh18b, pnn, pou5f3, prim1, prmt6, prps1a, rac1a,
rarab, rbmx, ror2, ruvbl1, ryk, sae1, sall4, selenoh, sfrp1a, slc43a1a, smad5, smarca4a, smo, smyd5, snai1a, snu13b, snw1, sox11a, sox11b, sox3, sp1, ssrp1a, stm, tbx16, tbxta,
tdgf1, ttk, vangl2, vgll4l, vox, vrtn, wdr43, wnt11, ybx1, znf503, znf703
